Organism: Homo sapiens
Source: Enrichr library Rummagene signatures
Set type: gene sets mined from supplementary tables of open-access papers
Resource: https://rummagene.com/

Labelled down (64):
ADI1, ATAD3C, DKC1, HNRNPA1L3, TRUB1, PRDM5, MIF, TMEM97, WDR43, HID1, MACROD1, SRSF2, CAD, GCSH, CHCHD10, NOP56, SLC7A1, QDPR, NUCLEOLIN, BTBD19, PRDX6, MTHFD1, AKAP1, PUS7, FBL,
DCTD, TSR1, RCL1, FKBP4, TWNK, ACOT6, BZW2, ITM2A, RRP1B, ATAD3B, POLR1B, IPO4, TFAP4, PRMT3, NHP2, NOP16, NAT10, GNL3, PHGDH, PECR, ATIC, SMYD2, HNRNPA1L2, GPATCH4, POLR3G,
TIMM9, TOMM20, C1QBP, HNRNPA1, NOA1, R3HCC1, APRT, SLC19A1, HSPD1, NOLC1, FUBP1, PA2G4, ATAD3A, GAR1

Gene set: PMC8056754-JEM 20201169 TableS3.xlsx-Sheet1-Table S3 iVENN Overlap Analysis Of D20 IL-1 DOWN GSE12467 MYC DKO GSE110018 PU-ER TCELL DOWN
Study: PMC8056754, GSE12467, GSE110018
